INSRR (Homo sapiens): relations recorded in MSigDB transcription factor motif sets

INSRR has its expression controlled by ATP12A; CUX1; FOXO4; MAF; MYOD1; RFX1; SP1; SRY.